# dolichyl diphosphate biosynthetic process

Organism: Mus musculus
Source: Gene Ontology annotations
Aspect: biological process
Evidence codes: IEA electronic annotation; ISO sequence orthology; ISS sequence or structural similarity

The chemical reactions and pathways resulting in the formation of dolichyl diphosphate, a diphosphorylated dolichol derivative.

Genes annotated directly (2):
- Dhdds (dehydrodolichyl diphosphate synthase): involved in, ISO
- Nus1 (NUS1 dehydrodolichyl diphosphate synthase subunit): involved in, ISS; IEA; ISO

Identifier: GO:0006489
Synonyms: dolichyl diphosphate anabolism; dolichyl diphosphate biosynthesis; dolichyl diphosphate formation; dolichyl diphosphate synthesis
Parent terms: is a phospholipid biosynthetic process; part of dolichol-linked oligosaccharide biosynthetic process
